Organism: Xenopus tropicalis
Source: Gene Ontology annotations
Aspect: biological process
Evidence codes: IBA biological aspect of ancestor; IEA electronic annotation

Genes annotated directly (3):
- exosc3 (exosome component 3): involved in, IBA
- exosc2 (exosome component 2): involved in, IBA
- dis3 (DIS3 homolog, exosome endoribonuclease and 3'-5' exoribonuclease): acts upstream of or within, IEA

Further genes annotated to more specific terms (2):
exosc10, zcchc7

GO term: CUT catabolic process
The chemical reactions and pathways resulting in the breakdown of cryptic unstable transcripts (CUTs).
Identifier: GO:0071034
Synonyms: cryptic unstable transcript catabolic process
Parent terms: is a RNA catabolic process
Child terms with annotated genes: nuclear polyadenylation-dependent CUT catabolic process (2)
